# MED26 (mediator complex subunit 26)

Organism: Homo sapiens
Source: TransmiR v3, ChIP-seq

Level 1: binding at a predicted promoter (232):
hsa-mir-3908, hsa-mir-197, hsa-mir-6880, hsa-mir-1184-3, hsa-mir-6724-3, hsa-mir-219a-1, hsa-mir-3648-1, hsa-mir-4514, hsa-mir-1302-9, hsa-mir-4522, hsa-mir-6815, hsa-mir-27a, hsa-mir-3190, hsa-mir-4710, hsa-mir-1538, hsa-mir-24-1, hsa-mir-10395, hsa-mir-27b, hsa-mir-1302-3, hsa-mir-4737, hsa-mir-6724-2, hsa-mir-4690, hsa-mir-6726, hsa-mir-3180-5, hsa-mir-9898,
hsa-mir-4794, hsa-mir-642b, hsa-mir-3184, hsa-mir-6731, hsa-mir-7845, hsa-mir-4796, hsa-mir-3180-3, hsa-mir-5692c-2, hsa-mir-320e, hsa-mir-12133, hsa-mir-1302-10, hsa-mir-7847, hsa-mir-3928, hsa-mir-568, hsa-mir-3919, hsa-mir-4726, hsa-mir-5693, hsa-mir-7114, hsa-mir-181c, hsa-mir-1285-2, hsa-mir-12128, hsa-mir-9-1, hsa-mir-34a, hsa-mir-5087, hsa-mir-6081,
hsa-mir-4638, hsa-mir-7-2, hsa-mir-4464, hsa-mir-545, hsa-mir-12114, hsa-mir-190a, hsa-mir-6073, hsa-mir-4444-2, hsa-mir-10396b, hsa-mir-1184-1, hsa-mir-4754, hsa-mir-335, hsa-mir-3648-2, hsa-mir-548z, hsa-mir-3913-1, hsa-mir-4486, hsa-mir-4251, hsa-mir-1258, hsa-mir-4800, hsa-mir-10525, hsa-mir-4508, hsa-mir-5696, hsa-mir-3960, hsa-mir-1913, hsa-mir-4298,
hsa-mir-132, hsa-mir-5188, hsa-mir-6796, hsa-mir-374b, hsa-mir-1184-2, hsa-mir-4802, hsa-mir-670, hsa-mir-10401, hsa-mir-9903, hsa-mir-3661, hsa-mir-938, hsa-mir-10526, hsa-mir-6770-2, hsa-mir-4530, hsa-mir-12122, hsa-mir-3143, hsa-mir-2861, hsa-mir-9851, hsa-mir-10394, hsa-mir-6842, hsa-mir-3159, hsa-mir-10392, hsa-mir-6764, hsa-mir-4519, hsa-mir-421,
hsa-mir-5194, hsa-mir-7112, hsa-mir-4767, hsa-mir-6068, hsa-mir-3180-2, hsa-mir-6730, hsa-mir-6504, hsa-mir-5584, hsa-mir-548c, hsa-mir-6859-2, hsa-mir-6511a-2, hsa-mir-6077, hsa-mir-4322, hsa-mir-320b-1, hsa-mir-7854, hsa-mir-12127, hsa-mir-8076, hsa-mir-3194, hsa-mir-651, hsa-mir-9986, hsa-mir-6090, hsa-mir-6529, hsa-mir-5689, hsa-mir-5004, hsa-mir-4716,
hsa-mir-4667, hsa-mir-3678, hsa-mir-12130, hsa-mir-5093, hsa-mir-212, hsa-mir-449b, hsa-mir-6823, hsa-mir-7107, hsa-mir-449a, hsa-mir-125b-1, hsa-mir-10400, hsa-mir-4442, hsa-mir-486-1, hsa-mir-4256, hsa-mir-200b, hsa-mir-4734, hsa-mir-10396a, hsa-mir-6757, hsa-mir-5787, hsa-mir-4645, hsa-mir-10393, hsa-mir-3649, hsa-mir-3650, hsa-mir-6883, hsa-mir-563,
hsa-mir-639, hsa-mir-6724-4, hsa-mir-1225, hsa-mir-3913-2, hsa-mir-663a, hsa-mir-4712, hsa-mir-3199-1, hsa-mir-12119, hsa-mir-6794, hsa-mir-200a, hsa-mir-12115, hsa-mir-3664, hsa-mir-3180-1, hsa-mir-4713, hsa-mir-374a, hsa-mir-4785, hsa-mir-1205, hsa-mir-1179, hsa-mir-4660, hsa-mir-1237, hsa-mir-1234, hsa-mir-10399, hsa-mir-4429, hsa-mir-3185, hsa-mir-2355,
hsa-mir-3174, hsa-mir-4665, hsa-mir-661, hsa-mir-4678, hsa-mir-1207, hsa-mir-149, hsa-mir-10397, hsa-mir-4746, hsa-mir-564, hsa-mir-4253, hsa-mir-4674, hsa-mir-129-2, hsa-mir-3188, hsa-mir-9-2, hsa-mir-6724-1, hsa-mir-3124, hsa-mir-1302-2, hsa-mir-6129, hsa-mir-4757, hsa-mir-3178, hsa-mir-4697, hsa-mir-4640, hsa-mir-139, hsa-mir-4492, hsa-mir-1206,
hsa-mir-548v, hsa-mir-6089-1, hsa-mir-26a-1, hsa-mir-3714, hsa-mir-604, hsa-mir-24-2, hsa-mir-6829, hsa-mir-330, hsa-mir-12129, hsa-mir-548f-3, hsa-mir-4520-2, hsa-mir-12136, hsa-mir-23a, hsa-mir-3180-4, hsa-mir-1976, hsa-mir-23b, hsa-mir-4709, hsa-mir-5002, hsa-mir-1843, hsa-mir-449c, hsa-mir-640, hsa-mir-8085, hsa-mir-203b, hsa-mir-12132, hsa-mir-146b,
hsa-mir-429, hsa-mir-1271, hsa-mir-7155, hsa-mir-181d, hsa-mir-375, hsa-mir-6083, hsa-mir-1915

Level 2: binding at a promoter supported by high-throughput data (704):
hsa-let-7a-1 hsa-let-7a-2 hsa-let-7a-3 hsa-let-7b hsa-let-7d hsa-let-7e hsa-let-7f-1 hsa-let-7f-2 hsa-let-7g hsa-let-7i hsa-mir-100 hsa-mir-101-1 hsa-mir-101-2 hsa-mir-103a-1 hsa-mir-103a-2 hsa-mir-106b hsa-mir-107 hsa-mir-10a hsa-mir-10b hsa-mir-1178 hsa-mir-1180 hsa-mir-1181 hsa-mir-1182 hsa-mir-1183 hsa-mir-1203
hsa-mir-1204 hsa-mir-1224 hsa-mir-1226 hsa-mir-1227 hsa-mir-1228 hsa-mir-1229 hsa-mir-1233-1 hsa-mir-1233-2 hsa-mir-1236 hsa-mir-1238 hsa-mir-1243 hsa-mir-1244-1 hsa-mir-1248 hsa-mir-1252 hsa-mir-1254-1 hsa-mir-1255a hsa-mir-1255b-2 hsa-mir-1256 hsa-mir-125a hsa-mir-1262 hsa-mir-1266 hsa-mir-1268b hsa-mir-1273c hsa-mir-1273d hsa-mir-1276
hsa-mir-1277 hsa-mir-1278 hsa-mir-128-1 hsa-mir-1281 hsa-mir-1284 hsa-mir-1285-1 hsa-mir-1287 hsa-mir-1288 hsa-mir-1289-1 hsa-mir-1290 hsa-mir-1291 hsa-mir-1292 hsa-mir-1293 hsa-mir-1296 hsa-mir-1302-11 hsa-mir-1302-4 hsa-mir-1303 hsa-mir-1304 hsa-mir-1306 hsa-mir-1307 hsa-mir-130a hsa-mir-130b hsa-mir-1322 hsa-mir-1343 hsa-mir-135b
hsa-mir-140 hsa-mir-141 hsa-mir-1469 hsa-mir-146a hsa-mir-148a hsa-mir-148b hsa-mir-151a hsa-mir-1537 hsa-mir-1539 hsa-mir-15a hsa-mir-15b hsa-mir-16-1 hsa-mir-16-2 hsa-mir-17 hsa-mir-181a-1 hsa-mir-181a-2 hsa-mir-181b-1 hsa-mir-181b-2 hsa-mir-182 hsa-mir-1825 hsa-mir-183 hsa-mir-185 hsa-mir-186 hsa-mir-18a hsa-mir-1908
hsa-mir-1909 hsa-mir-191 hsa-mir-1914 hsa-mir-193a hsa-mir-195 hsa-mir-196a-1 hsa-mir-196b hsa-mir-19a hsa-mir-19b-1 hsa-mir-200c hsa-mir-203a hsa-mir-20a hsa-mir-21 hsa-mir-2110 hsa-mir-2116 hsa-mir-218-1 hsa-mir-22 hsa-mir-221 hsa-mir-222 hsa-mir-2276 hsa-mir-2277 hsa-mir-2278 hsa-mir-2467 hsa-mir-25 hsa-mir-26a-2
hsa-mir-26b hsa-mir-28 hsa-mir-2909 hsa-mir-29a hsa-mir-29b-1 hsa-mir-301a hsa-mir-301b hsa-mir-3064 hsa-mir-30b hsa-mir-30c-1 hsa-mir-30d hsa-mir-30e hsa-mir-31 hsa-mir-3115 hsa-mir-3116-1 hsa-mir-3120 hsa-mir-3121 hsa-mir-3122 hsa-mir-3125 hsa-mir-3126 hsa-mir-3127 hsa-mir-3128 hsa-mir-3130-2 hsa-mir-3132 hsa-mir-3133
hsa-mir-3134 hsa-mir-3136 hsa-mir-3137 hsa-mir-3138 hsa-mir-3140 hsa-mir-3142 hsa-mir-3146 hsa-mir-3150a hsa-mir-3153 hsa-mir-3155a hsa-mir-3157 hsa-mir-3158-1 hsa-mir-3160-1 hsa-mir-3161 hsa-mir-3162 hsa-mir-3164 hsa-mir-3165 hsa-mir-3173 hsa-mir-3175 hsa-mir-3176 hsa-mir-3177 hsa-mir-3179-1 hsa-mir-3179-4 hsa-mir-3183 hsa-mir-3189
hsa-mir-3192 hsa-mir-3193 hsa-mir-3197 hsa-mir-3198-1 hsa-mir-3198-2 hsa-mir-3199-2 hsa-mir-32 hsa-mir-3200 hsa-mir-3202-1 hsa-mir-320a hsa-mir-320b-2 hsa-mir-324 hsa-mir-326 hsa-mir-339 hsa-mir-33a hsa-mir-33b hsa-mir-340 hsa-mir-345 hsa-mir-3605 hsa-mir-3607 hsa-mir-3609 hsa-mir-361 hsa-mir-3610 hsa-mir-3611 hsa-mir-3613
hsa-mir-3614 hsa-mir-3615 hsa-mir-3618 hsa-mir-3619 hsa-mir-3620 hsa-mir-3651 hsa-mir-3652 hsa-mir-3653 hsa-mir-3654 hsa-mir-3655 hsa-mir-3656 hsa-mir-3657 hsa-mir-3658 hsa-mir-365b hsa-mir-3662 hsa-mir-3666 hsa-mir-3671 hsa-mir-3677 hsa-mir-3680-1 hsa-mir-3680-2 hsa-mir-3684 hsa-mir-3691 hsa-mir-3692 hsa-mir-378d-2 hsa-mir-378j
hsa-mir-3909 hsa-mir-3912 hsa-mir-3916 hsa-mir-3917 hsa-mir-3936 hsa-mir-3939 hsa-mir-3940 hsa-mir-3941 hsa-mir-3942 hsa-mir-3944 hsa-mir-3973 hsa-mir-3978 hsa-mir-423 hsa-mir-424 hsa-mir-425 hsa-mir-4257 hsa-mir-4258 hsa-mir-4259 hsa-mir-4263 hsa-mir-4285 hsa-mir-4292 hsa-mir-4295 hsa-mir-4296 hsa-mir-4306 hsa-mir-4308
hsa-mir-4315-1 hsa-mir-4315-2 hsa-mir-4326 hsa-mir-4422 hsa-mir-4423 hsa-mir-4424 hsa-mir-4427 hsa-mir-4434 hsa-mir-4435-1 hsa-mir-4435-2 hsa-mir-4436b-1 hsa-mir-4440 hsa-mir-4441 hsa-mir-4444-1 hsa-mir-4448 hsa-mir-4449 hsa-mir-4452 hsa-mir-4453 hsa-mir-4459 hsa-mir-4461 hsa-mir-4467 hsa-mir-4469 hsa-mir-4470 hsa-mir-4482 hsa-mir-4485
hsa-mir-4489 hsa-mir-4498 hsa-mir-4499 hsa-mir-4503 hsa-mir-4504 hsa-mir-450a-1 hsa-mir-450a-2 hsa-mir-450b hsa-mir-4511 hsa-mir-4512 hsa-mir-4515 hsa-mir-4517 hsa-mir-4520-1 hsa-mir-4523 hsa-mir-4534 hsa-mir-454 hsa-mir-4633 hsa-mir-4634 hsa-mir-4635 hsa-mir-4639 hsa-mir-4641 hsa-mir-4642 hsa-mir-4644 hsa-mir-4646 hsa-mir-4647
hsa-mir-4651 hsa-mir-4654 hsa-mir-4655 hsa-mir-4657 hsa-mir-4658 hsa-mir-4659a hsa-mir-4663 hsa-mir-4664 hsa-mir-4666a hsa-mir-4668 hsa-mir-4669 hsa-mir-4672 hsa-mir-4673 hsa-mir-4676 hsa-mir-4677 hsa-mir-4680 hsa-mir-4681 hsa-mir-4685 hsa-mir-4687 hsa-mir-4688 hsa-mir-4691 hsa-mir-4695 hsa-mir-4700 hsa-mir-4701 hsa-mir-4706
hsa-mir-4707 hsa-mir-4714 hsa-mir-4720 hsa-mir-4721 hsa-mir-4722 hsa-mir-4723 hsa-mir-4724 hsa-mir-4725 hsa-mir-4727 hsa-mir-4728 hsa-mir-4730 hsa-mir-4731 hsa-mir-4733 hsa-mir-4738 hsa-mir-4741 hsa-mir-4742 hsa-mir-4743 hsa-mir-4744 hsa-mir-4745 hsa-mir-4747 hsa-mir-4748 hsa-mir-4749 hsa-mir-4750 hsa-mir-4751 hsa-mir-4753
hsa-mir-4755 hsa-mir-4761 hsa-mir-4762 hsa-mir-4763 hsa-mir-4765 hsa-mir-4766 hsa-mir-4769 hsa-mir-4771-2 hsa-mir-4774 hsa-mir-4775 hsa-mir-4777 hsa-mir-4779 hsa-mir-4781 hsa-mir-4782 hsa-mir-4784 hsa-mir-4786 hsa-mir-4793 hsa-mir-4795 hsa-mir-4797 hsa-mir-4799 hsa-mir-4804 hsa-mir-484 hsa-mir-491 hsa-mir-497 hsa-mir-4999
hsa-mir-499a hsa-mir-5000 hsa-mir-5001 hsa-mir-5003 hsa-mir-5006 hsa-mir-5009 hsa-mir-5010 hsa-mir-503 hsa-mir-5047 hsa-mir-505 hsa-mir-5088 hsa-mir-5089 hsa-mir-5090 hsa-mir-5091 hsa-mir-5092 hsa-mir-5094 hsa-mir-5096 hsa-mir-5187 hsa-mir-5192 hsa-mir-542 hsa-mir-544b hsa-mir-548a-3 hsa-mir-548aa-2 hsa-mir-548ac hsa-mir-548al
hsa-mir-548am hsa-mir-548an hsa-mir-548aq hsa-mir-548ar hsa-mir-548at hsa-mir-548au hsa-mir-548aw hsa-mir-548d-1 hsa-mir-548e hsa-mir-548j hsa-mir-548k hsa-mir-548l hsa-mir-548n hsa-mir-548o-2 hsa-mir-548s hsa-mir-548t hsa-mir-548u hsa-mir-550a-1 hsa-mir-550a-2 hsa-mir-550a-3 hsa-mir-551a hsa-mir-553 hsa-mir-554 hsa-mir-555 hsa-mir-556
hsa-mir-558 hsa-mir-5581 hsa-mir-5582 hsa-mir-5583-2 hsa-mir-5585 hsa-mir-5587 hsa-mir-5588 hsa-mir-559 hsa-mir-561 hsa-mir-562 hsa-mir-567 hsa-mir-5687 hsa-mir-569 hsa-mir-5690 hsa-mir-5692b hsa-mir-5697 hsa-mir-5702 hsa-mir-5706 hsa-mir-574 hsa-mir-575 hsa-mir-576 hsa-mir-577 hsa-mir-578 hsa-mir-579 hsa-mir-580
hsa-mir-581 hsa-mir-583 hsa-mir-584 hsa-mir-586 hsa-mir-588 hsa-mir-589 hsa-mir-590 hsa-mir-591 hsa-mir-593 hsa-mir-597 hsa-mir-601 hsa-mir-607 hsa-mir-6070 hsa-mir-6075 hsa-mir-6079 hsa-mir-608 hsa-mir-609 hsa-mir-611 hsa-mir-612 hsa-mir-6124 hsa-mir-6125 hsa-mir-613 hsa-mir-6132 hsa-mir-6133 hsa-mir-614
hsa-mir-615 hsa-mir-616 hsa-mir-620 hsa-mir-621 hsa-mir-623 hsa-mir-624 hsa-mir-625 hsa-mir-626 hsa-mir-627 hsa-mir-628 hsa-mir-629 hsa-mir-630 hsa-mir-632 hsa-mir-634 hsa-mir-635 hsa-mir-636 hsa-mir-637 hsa-mir-638 hsa-mir-641 hsa-mir-643 hsa-mir-644a hsa-mir-647 hsa-mir-648 hsa-mir-6501 hsa-mir-6505
hsa-mir-6506 hsa-mir-6508 hsa-mir-6509 hsa-mir-6511a-1 hsa-mir-6511b-1 hsa-mir-6511b-2 hsa-mir-6512 hsa-mir-6513 hsa-mir-6514 hsa-mir-6515 hsa-mir-6516 hsa-mir-652 hsa-mir-658 hsa-mir-659 hsa-mir-664a hsa-mir-664b hsa-mir-671 hsa-mir-6716 hsa-mir-6717 hsa-mir-6727 hsa-mir-6728 hsa-mir-6729 hsa-mir-6732 hsa-mir-6733 hsa-mir-6734
hsa-mir-6735 hsa-mir-6737 hsa-mir-6738 hsa-mir-6739 hsa-mir-6740 hsa-mir-6741 hsa-mir-6742 hsa-mir-6743 hsa-mir-6745 hsa-mir-6747 hsa-mir-6748 hsa-mir-6749 hsa-mir-6750 hsa-mir-6751 hsa-mir-6752 hsa-mir-6753 hsa-mir-6754 hsa-mir-6755 hsa-mir-6758 hsa-mir-6759 hsa-mir-6761 hsa-mir-6762 hsa-mir-6766 hsa-mir-6767 hsa-mir-6768
hsa-mir-6769a hsa-mir-6770-1 hsa-mir-6770-3 hsa-mir-6771 hsa-mir-6773 hsa-mir-6775 hsa-mir-6776 hsa-mir-6777 hsa-mir-6778 hsa-mir-6779 hsa-mir-6780a hsa-mir-6780b hsa-mir-6781 hsa-mir-6783 hsa-mir-6784 hsa-mir-6785 hsa-mir-6786 hsa-mir-6787 hsa-mir-6789 hsa-mir-6790 hsa-mir-6793 hsa-mir-6797 hsa-mir-6798 hsa-mir-6799 hsa-mir-6800
hsa-mir-6801 hsa-mir-6802 hsa-mir-6803 hsa-mir-6804 hsa-mir-6805 hsa-mir-6806 hsa-mir-6807 hsa-mir-6810 hsa-mir-6811 hsa-mir-6812 hsa-mir-6813 hsa-mir-6814 hsa-mir-6816 hsa-mir-6817 hsa-mir-6818 hsa-mir-6819 hsa-mir-6820 hsa-mir-6821 hsa-mir-6822 hsa-mir-6824 hsa-mir-6825 hsa-mir-6826 hsa-mir-6827 hsa-mir-6830 hsa-mir-6831
hsa-mir-6832 hsa-mir-6834 hsa-mir-6835 hsa-mir-6836 hsa-mir-6837 hsa-mir-6838 hsa-mir-6839 hsa-mir-6840 hsa-mir-6843 hsa-mir-6844 hsa-mir-6845 hsa-mir-6846 hsa-mir-6847 hsa-mir-6848 hsa-mir-6849 hsa-mir-6850 hsa-mir-6851 hsa-mir-6852 hsa-mir-6853 hsa-mir-6854 hsa-mir-6855 hsa-mir-6856 hsa-mir-6857 hsa-mir-6859-1 hsa-mir-6859-3
hsa-mir-6861 hsa-mir-6862-1 hsa-mir-6862-2 hsa-mir-6864 hsa-mir-6865 hsa-mir-6866 hsa-mir-6868 hsa-mir-6869 hsa-mir-6870 hsa-mir-6871 hsa-mir-6873 hsa-mir-6874 hsa-mir-6875 hsa-mir-6876 hsa-mir-6877 hsa-mir-6878 hsa-mir-6879 hsa-mir-6881 hsa-mir-6882 hsa-mir-6884 hsa-mir-6885 hsa-mir-6886 hsa-mir-6888 hsa-mir-6889 hsa-mir-6890
hsa-mir-6891 hsa-mir-6892 hsa-mir-6893 hsa-mir-6894 hsa-mir-6895 hsa-mir-7-1 hsa-mir-7106 hsa-mir-7108 hsa-mir-7109 hsa-mir-7110 hsa-mir-7111 hsa-mir-7113 hsa-mir-7150 hsa-mir-7161 hsa-mir-744 hsa-mir-760 hsa-mir-761 hsa-mir-762 hsa-mir-765 hsa-mir-769 hsa-mir-7703 hsa-mir-7705 hsa-mir-7706 hsa-mir-7851 hsa-mir-7856
hsa-mir-7974 hsa-mir-7976 hsa-mir-8055 hsa-mir-8063 hsa-mir-8066 hsa-mir-8072 hsa-mir-8075 hsa-mir-8077 hsa-mir-8082 hsa-mir-8086 hsa-mir-877 hsa-mir-922 hsa-mir-924 hsa-mir-92a-1 hsa-mir-92b hsa-mir-93 hsa-mir-933 hsa-mir-939 hsa-mir-940 hsa-mir-941-1 hsa-mir-941-2 hsa-mir-941-3 hsa-mir-941-4 hsa-mir-941-5 hsa-mir-942
hsa-mir-943 hsa-mir-96 hsa-mir-98 hsa-mir-99b
